rhombomere fusion
Mus musculus, Mouse Genome Informatics, Mammalian Phenotype annotations of single-gene genotypes

the union of one or more rhombomeres into a single structure

Identifier: MP:0012817
Synonyms: fused rhombomeres
Parent terms: is a abnormal rhombomere morphology

Genes whose perturbation gives this phenotype (1):
- Hoxa1 (homeobox A1): Hoxa1<tm1Rez>/Hoxa1<tm1Rez> PMID:15367676
